GO term: beta-tubulin binding
Species: Sus scrofa
Database: Gene Ontology annotations
Description: Binding to the microtubule constituent protein beta-tubulin.
Identifier: GO:0048487
Synonyms: beta tubulin binding
Parent terms: is a tubulin binding
Aspect: molecular function
Evidence codes: IBA biological aspect of ancestor; IEA electronic annotation; ISS sequence or structural similarity

Genes annotated directly (6):
- EMD (emerin): enables, IBA; IEA
- DNAI7 (dynein axonemal intermediate chain 7): enables, IBA
- TBCD (tubulin folding cofactor D): enables, IEA; IBA
- SPAST (spastin): enables, IEA; ISS
- IFT74 (intraflagellar transport 74): enables, IEA; IBA
- VAPB (VAMP associated protein B and C): enables, IEA; ISS

Genes annotated directly: enables, IEA (16):
HDAC6, GJB6, TAOK1, SMC3, HTT, TTLL7, PACRG, PDCD5, RACGAP1, DLEC1, GJA1, LRPPRC, EML4, BCAS3, TBCA, MAP1S
